# actin filament bundle organization

Organism: Saccharomyces cerevisiae S288C
Source: Gene Ontology annotations
Aspect: biological process
Evidence codes: IBA biological aspect of ancestor; IEA electronic annotation

A process that results in the assembly, arrangement of constituent parts, or disassembly of an actin filament bundle.

Genes annotated directly (2):
- RAX2 (Rax2p): involved in, IBA
- MYO1 (myosin 1): involved in, IEA

Further genes annotated to more specific terms (18):
BIL1, BNI1, ARF3, TPM1, VPS1, TPM2, SLM2, HOF1, SLM1, TEF1, MSB4, YSC84, TEF2, BUD6, SAC6, MSB3, BNI5, BNR1

Identifier: GO:0061572
Parent terms: is a actin filament organization
Child terms with annotated genes: actin filament bundle assembly (17); actin filament bundle distribution (2); formin-nucleated actin cable organization (5)
